hsa-miR-139-5p
Homo sapiens, ENCORI (starBase), predicted sites supported by Argonaute CLIP-seq

Targets (1453):
PRKAR1A, PTEN, BAZ2B, VEZF1, STARD7, GPM6B, CDCA4, CCNY, DESI2, FUBP3, SMG5, CALCRL, ARHGEF12, ATG10, KLHL21, RNF41, ITFG1, WWC3, SLC39A14, ZC3HAV1, MORF4L1, AKT2, NQO1, GNAI1, APPL1,
PRXL2B, DNAJA2, PAK2, RIGI, CDK5R1, PCDHGB2, L2HGDH, ONECUT2, VMA21, PERP, AC124312.1, PRKAA1, SARAF, CCSER2, PITPNB, SPIN1, PCDHGB4, NEMP1, EEIG2, HLF, MLEC, ARIH1, ZNF507, CALD1, SUB1,
ITGA3, SNRPN, MPHOSPH8, FXN, LCLAT1, SCG3, TMEM69, CAVIN2, PIEZO1, PRC1, TENT4A, RREB1, AL358472.7, CD47, MAP3K20, ARL8B, GTF3C4, ZBTB40, CSTF2T, CAMSAP1, LPCAT1, PCYOX1, PTK2, PER2, CASP9,
TMEM214, KCTD12, SAMTOR, SLC39A6, CLPS, MBNL2, RNF24, ATP6V1C1, KCTD20, TSC22D3, PTP4A2, RBM4, BASP1, PGAP1, MAGEF1, YIPF5, ZNF3, CRY2, SESN1, ANXA5, ENAH, ITGB8, NAP1L1, SCAF11, UBE2E3,
ZHX3, NES, UBE2Z, CLINT1, APAF1, FAM199X, ZFP36L1, CSTF3, MED28, ARB2A, MAEA, FN1, NSMCE3, RNF146, MDM4, MPZL1, TRNT1, PTCD3, ZNF346, RRM2, TMEM106B, NDUFB5, PCDHGA11, SPRYD3, ORMDL3,
LRP8, GABRB2, NDRG4, AC116366.1, CASP2, NAA25, PCDHGA12, CAB39, PI15, JARID2, EIF1AD, EIF4G2, NR6A1, SNX2, DDX1, TMEM14C, DSN1, MRPS2, AC120057.2, MAF, RACGAP1, FOXO3, KDM2A, C4orf46, FBXO45,
NEDD4L, YPEL3, PRKAA2, RBX1, GPAT3, WASHC4, BCOR, KCTD2, SCML2, TMX3, GNB1, TMEM123, ZFAND3, SBNO1, PLEK, CRIM1, ARID5B, SH3GLB1, TMBIM6, HS2ST1, TRIM44, PAG1, SNRK, SRSF2, PCDHGC3,
ZNF621, RUFY3, PALLD, PSD3, ARPP19, KLF3, GNG4, DYNLL2, SMIM15, RFX7, DCBLD2, ERCC6, RPL15, PCDHGB5, TMEM135, SLC39A1, RGL3, GATAD1, PTPN1, B4GALT3, KLHDC3, FADS1, PELI2, AGPAT5, PPP2R1B,
CHST3, SEPTIN11, OPTN, SFT2D3, MTCL2, LAPTM4B, PICALM, HOXB3, WSB1, DCAF10, MAPK8, THBS1, DAAM2, MAP7D1, TAOK1, AP1M1, RPL22, PAICS, ADIPOR2, PPM1H, ZNF620, SRGAP1, FRYL, RASSF3, ASF1A,
RELL1, SESN3, TPD52, ATXN1, ZNF532, HMGCR, CDK2AP1, GRIA2, NAP1L3, SCAMP4, XIAP, RRP1B, GALNT2, NLGN2, SLC35F5, MAGI1, REEP5, PIGX, PBXIP1, ERH, RAB21, SLC25A10, CLCN5, PXN, LSAMP,
RAD1, DNAJC21, ZNF37A, GDAP1, MMD, CD2AP, GRB10, SRPRA, NDRG2, IGF2BP1, DERL1, CUX1, PPP1R13B, USP40, FBXL3, SMAD2, LTBP2, MRPL42, FMNL3, SCG2, LYPLA1, MYCBP, MLLT10, FANCI, BTBD7,
RNFT1, EXOSC6, WEE1, RAI14, HYOU1, MRC2, COG2, FBXL2, SHE, ADGRL4, STK35, SLC6A9, PRRC1, JADE3, ZNF10, PPFIBP1, DNAJC10, ZNF844, NAB1, CPSF6, FOXO1, ABL2, SLC41A1, WDR82, MARCHF7,
PLEKHA3, HNRNPC, LSM14A, WDR6, PCDHGB1, KLF12, SRSF6, EDEM1, ZCCHC9, FMR1, KDELR2, TSPAN14, CHP1, PLN, PRPF38B, TTF2, MCL1, MGA, PPARGC1B, RAP1B, ARK2N, PTPRJ, MEGF10, POLR2C, BAZ2A,
PCDHGA6, DCAF12, WDR47, ORC4, YRDC, SLC35A4, TEK, DYRK2, SOD1, HNRNPH3, GRAMD2B, ENPP5, ITSN1, TGOLN2, GFRA1, ZCCHC14, GMFB, CCNG2, MAP3K5, JADE2, ZBTB38, EIF4EBP2, PPIB, TMED7, FBXO28,
PHGDH, SUCO, CIAPIN1, PITPNA, ZNF460, TTC19, MCAT, AEBP2, TCTA, PALS1, SLC1A5, SKA2, KBTBD2, ZBTB34, IRF2BPL, LRCH2, FBXL18, CALU, DKC1, ATP2B4, ILRUN, ATP5MC3, PGAM1, BDKRB2, ZNF280D,
MDFIC, MCMBP, TNRC6A, GALNT3, PPAT, SKP1, AMMECR1L, ZFYVE26, TECPR2, CYCS, DCTN5, EIF4A2, MAT2A, TUB, ARL15, MFSD6, PHF20, PDIK1L, CD83, FBXL20, AASDHPPT, KIT, GCLM, FOXK1, MAPK1,
CDK19, DDX17, EPG5, PTCH1, TOMM7, GTF2A1, EIF2S3, MBNL3, PEG10, ZEB1, RNF152, ZFYVE16, ZNF717, DPP6, WWC2, CYTIP, RNF20, SECISBP2L, RIF1, TMEM47, SLC31A1, DYNLT1, ZMIZ1, FHL1, SRSF10,
USP14, NOVA1, CEP350, CBLL1, EIF5, ATP1B3, NAP1L4, HOXB9, ZNF629, TRIM71, OAS2, HSPH1, TMEM51, CBL, NRCAM, UBR3, DMD, TET2, PCDHGA9, ZBTB4, SRSF4, FUNDC2, ZEB2, ZNF107, C19orf53,
CPA4, PRKD3, EOGT, SLC23A2, ISCA2, EPB41, AL591806.2, SV2A, TRMT10C, DIXDC1, ELMOD2, NAA16, NDUFS1, IPO7, CDK8, FNIP2, SPTBN1, ETS1, HES4, UCK2, USP44, ISG20L2, PLEC, YWHAG, MAPK1IP1L,
FAIM2, FOXP2, USF3, RBFOX1, DUSP4, HAUS8, TOP1, EMP2, KIF5C, DUSP22, TBX3, U2SURP, NGRN, PIGM, POU2F1, EEF2K, PKIA, SEC14L1, RAB6A, MARCHF9, SAMD8, MOB1A, AP001931.2, HS6ST2, ZNF791,
IFT20, AL353671.1, CBR4, FNDC3A, AP1S2, NABP1, DRAM1, PCDHGA4, LRRC19, SPCS2, MTAP, ALDH3A2, ELOC, RAP2C, PCDHGC5, GSTM3, ZNF70, ZNF618, AL096711.2, SPOCK1, GOLGA8B, PDPK1, RFWD3, ARID4B, ECE1,
CEP97, SCN1A, TEAD1, AKAP6, EIF2S1, PTBP3, CRTAP, ADAMTS19, BICD2, RSBN1L, VTI1B, ZCCHC3, ATRX, PLTP, AC244197.3, NFIB, ITGAV, BAHD1, IST1, MESD, TBC1D13, SAMHD1, CXorf38, FAM76B, SSRP1,
AP1G1, RUSC1, GPR107, CCT5, CCT2, ADGRL2, AFF4, WASF2, RBM14, COPA, HCCS, ENOPH1, BCL2, NHLRC2, UBQLN1, DDHD1, METTL2B, HIPK1, PRKCE, SH3PXD2A, OCRL, WARS1, CNIH1, HS6ST1, HNRNPA0,
PCDHGA5, CCT8, C9orf72, SDC1, UBE2K, GABBR2, MRPS10, CEP170B, PODXL, ADAM19, HBEGF, SOX5, E2F3, PDCD7, HACD2, GIGYF1, SERPINB1, LIN9, MMS22L, OSBPL3, CCSAP, DIRAS2, KBTBD8, UBE2D1, BBX,
SRSF1, RBMS1, RPP14, ARF6, HOXA10, DHCR24, TSR1, GMPS, SEPTIN9, SLC66A2, CERS2, RYK, SAT1, CCDC47, KAT6B, PCDHGA2, RPS23, HMGB3, RPRD1A, RFK, SESN2, PIKFYVE, TTYH3, PLAGL1, STARD4,
RBM33, TWSG1, RETREG2, HMGN3, MIGA1, ATP5MC2, SOX7, BMI1, ABLIM1, ABI2, DELE1, PTPRF, SEC24C, PRMT6, DCP2, VTA1, EIF4G1, PRP4K, CBX1, MIDN, NFAT5, DCPH1, ZKSCAN1, NF2, NME7,
HOXA13, SLC25A39, GATAD2B, DYNC1LI2, MAP3K11, HMGA2, FZD5, DPY19L1, TSLIG2, MAX, GJA1, ARL6IP5, ANAPC13, CENPI, SERF2, ESYT2, TRIM25, AP2M1, WTAP, ACVR2B, CGN, C18orf54, SFXN1, PCDHGB6, MYOF,
STX7, BTG2, BRMS1L, UHMK1, CCND1, TMEM87B, ABL1, SPIRE1, GIT1, PDS5A, ATG4D, NCOA2, ATP6V1A, IRF2BP2, GNAI3, CCDC93, APLP2, ARCN1, EMC1, SLC60A2, ADGRG1, CDC25B, RPL37, ATL2, RNF11,
FGA, PCGF5, TXNL4B, SSH2, XPO1, PLPPR2, HTD2, FEM1B, STX16, NRP1, PLXNB2, TMEM127, USP31, RBM14-RBM4, ZNF367, LYRM2, AC091167.2, PCDHGA3, H2AZ2, PHACTR2, MTDH, TAB3, LSM8, AXL, DYRK1A,
CNOT1, H3-3B, CHD9, LMO4, SORL1, BTBD3, PRRG1, TMF1, SLC4A7, SCML1, LYRM7, NRAS, GABRA1, PLSCR1, MBOAT2, PABPN1, CREBRF, MTMR2, SYNCRIP, PURB, BPNT2, TRAM2, REV3L, MAL2, DEK,
MCFD2, ZNF664, FGF2, AL358113.1, UBN2, NPTX1, MAGI2, FKBP5, C2orf68, DVL3, LIN7C, IRF4, SREBF2, RMND5A, TMEM33, PRDM1, NUP107, LPGAT1, TNRC6B, KAT6A, CTNND1, ICE2, UBE3A, CMTM7, SQSTM1,
ST8SIA3, TNKS, RPRD1B, IBA57, FOXN3, SASH1, KCTD7, DDX6, PNN, CSNK1D, CELF1, PTPRN, SUGT1, LEPROT, FSCN1, ASB13, CLIC4, ZNF417, KLHL28, ERI1, MRPL33, RBM18, RBFOX2, PPM1B, EYA3,
ATP2B2, DCAKD, LZTS2, STT3B, HPSE, PPME1, CFAP97, DNAJC5, PTAR1, SRPK1, CTNNB1, KLHL23, IDS, OTUD3, SLC6A14, GSE1, ACADM, ARF3, MGAT5, CENPQ, EEIG1, SMG7, ATP5IF1, GINS1, E2F7,
F11R, SDAD1, XBP1, PCDHGB3, NEDD4, DNAJB4, SGPL1, LIN28B, NCKAP1, FAABTP, PXDN, N4BP2L2, SREK1, TPPP, EAF1, NOTCH1, GABPB1, RC3H2, MEGF9, FAM20B, AKR7A2, ATAD1, ASB7, DDX21, HEG1,
CXCR4, TNPO1, ISL1, SLC17A9, ZNF431, TAF5L, CHD7, ANP32B, KLF4, CANX, SNRNP48, KLF10, ELMO2, CLN8, MIB1, BCL7B, KDM6B, CDH5, CYRIB, ZNF260, UBR1, SIK1, BCL2L2-PABPN1, POLR1D, HP1BP3,
OXSR1, JDP2, FAM91A1, EIF2AK2, YAE1, PRKAR2A, MCM5, DDX52, PDZD8, NUP62, NARS1, APLN, JOSD1, ABHD2, NKTR, ZNF148, GEMIN4, ZNF503, PGM2L1, TNFRSF10D, ZXDB, MYBL1, MTUS1, TMED5, ACTR1A,
QSOX1, NR1D2, FIGN, RO60, CTSB, NUB1, ALDH1A2, SMAD5, CNOT6L, IMPDH1, CCNI, B4GALT1, WASL, AKIRIN2, JAK1, ERMN, BNIP3L, SMAD9, SLC35E1, ZRANB2, CLDND1, HOOK1, TOR3A, PFN2, VPS54,
POP5, SHC1, TRIM24, TMEM168, LNPK, SCD, PXYLP1, MYB, NID2, BPTF, SIN3B, TLK1, MRPL19, AGPS, KIF13A, PBX1, CDK6, HMG20A, SDE2, ELAPOR2, NRBP2, AKAP1, VPS13A, AC068831.6, PCDHGA7,
RNF13, FAM8A1, PSME3, HNRNPU, MAP3K14, ZNRF3, RHOBTB3, KPNA6, SLC7A2, SCHIP1, CHCHD2, PPP6C, IGFBP4, CLSTN1, WDR26, MTPN, GATM, ZNF24, TMEM59, TSPYL1, CIT, SLC36A1, GABARAP, NR5A2, BRI3BP,
ZNF451, FAM117B, KHNYN, RCOR1, BRINP1, SUDS3, RRP15, CCNB1, IRS2, MACF1, MED13, MTRFR, FAM219B, STC1, MBNL1, TMEFF1, NUP155, AP1B1, DHX15, DPYSL5, REV1, LATS2, CCNF, KDM4A, MMGT1,
AR, LYSMD3, PRPF40A, TXLNA, FBXL16, DEPP1, CDH1, PELI1, MAP3K2, ATP1A1, GDI1, FAF2, NBN, OTUD4, ATF7IP, FAM168B, CALM1, SLMAP, SYNJ2BP, IL6R, PDPR, SEMA6D, FAM110B, PPIL2, TOP2A,
CNST, CDS2, TSPAN3, HOXB7, PRKX, MMACHC, ZBTB2, STBD1, DR1, MRFAP1L1, ATAD2, ARHGAP35, HOXA9, ZNF141, PLCG1, ADNP2, SNAI2, IGF1R, FZD3, FAM156B, GALC, PCDHGC4, NCOA4, ENC1, DOK6,
ANGEL1, SLC5A6, MAST4, POFUT1, ACSL3, BBC3, PLEKHB2, SDC2, CEBPZOS, SYK, FAM47E-STBD1, CISD1, PCDHGA8, POLE3, BLOC1S6, KLHL2, GPD2, ADH5, SRP9, SRP19, NF1, INO80C, DPYSL2, ERN1, DIPK2A,
AKR1B1, ZNF678, ZNF500, ZCCHC17, ZBTB20, ZBED4, TAF3, TMEM248, COPZ1, NIN, LONP2, RBM12B, LPP, PTPN18, TRIM37, TJP2, SOWAHC, TET3, KCNJ8, MGAT4A, EPB41L5, SERINC3, IQCJ-SCHIP1, TMEM230, GNA13,
IFI44L, OGA, SLK, ALPK3, BTG3, SETD5, FEM1C, TEX2, KMT5B, HSP90AA1, ZBTB10, IQGAP1, GFPT1, SWAP70, ZNF91, YWHAQ, ETNK1, HIPK2, PDCL, HUS1, PDE3A, EPS15, RXRA, PRPS1, MET,
SLC35B4, ARRDC3, ARNT, ASH1L, NNT, FAM222B, CACNA2D1, KDM5B, OSGIN2, GDE1, AHR, SNX11, LGALSL, FNDC3B, GAN, CD164, CD46, MRPS25, LPIN2, BHLHE41, FOS, POPDC1, PHLDB2, ZC3H12C, PLIN3,
IGFBP5, RAB18, KLF13, RPS27A, CNTN1, RNF149, PCDHGA1, C9orf40, TENT5C, RTN4, MTF2, RDH10, NUFIP2, PBRM1, CD44, ZNF783, ZBTB45, ZNF106, NDFIP1, RASAL2, SELENOI, SLC25A1, XRN1, DNAJB14, PPP2CA,
TRAF6, PIK3R1, TRAM1, KIAA0408, FBN2, AMD1, HMGB2, CACUL1, SNURF, PSME4, ATP1A2, UBXN7, ELOVL5, ZNF627, VPS37B, UNKL, SELENOT, MTPAP, LPAR1, BMPR1A, UGCG, MTR, SPCS3, PATZ1, MEF2A,
LARP4B, NAPG, DDX3X, COL12A1, AFF3, PRTG, EFHD1, C1orf198, ARFGAP2, PCDHGB7, SLC27A4, ZNF652, ETV5, LCOR, SSX2IP, LDHB, TAGAP, B3GALNT2, ZNF514, PHF3, AC139530.2, PKNOX1, RAC1, TEDC2, TMEM245,
RAD50, IPO5, HDGF, TMED10, PCDH9, LRIG1, GIT2, TMEM129, SDC4, ACVR1B, ZBED3, RIMS3, ABAT, PRKACB, CDCA8, RUNX1, IQSEC2, AHNAK, PTGFRN, RNMT, LCP1, FAM13C, TPM1, POLDIP3, AMMECR1,
MEAF6, THOC5, ANKRD17, MOCS2, ICAM1, EPM2AIP1, TMEM192, TOMM20, NUAK1, PDXK, KMT2D, FNBP1, QRICH1, PIP4P2, NRIP1, CASP10, TBX1, NDUFA10, CCNT1, GMCL1, NR3C1, SLC25A37, NDRG3, AGO1, SYNPO,
RBPMS2, RAPH1, SLC25A3, PBX3, NPPA, CSNK1G3, ADCYAP1R1, PPP2R5A, CPOX, ZNF770, CRTC3, FBLN1, SAR1A, TRAPPC3, COQ8B, ZNF608, ENSA, MAP3K1, CNOT6, MAP9, SDHD, SPOCK3, FAM156A, PCDHGA10, CHERP,
LYRM1, RBM23, GALNT7, KPNA2, AAK1, FOXP1, FAM135A, ARL6IP6, GATA4, MNT, FAM217B, MXD1, MARK1, ZNF430, PAFAH1B1, CERK, SEPTIN2, YWHAB, ZNF592, MFAP3, DDIT4, CLTC, EXTL3, TRIM4, SEPTIN8,
ASAP1, MIER3, NEO1, CUL3, SPTLC2, ZNF704, PPIA, CCND2, ATF5, NME1, GLI2, KDM3B, IPPK, PLXNC1, RAB11A, RNF2, NUP210, AC008770.4, TCF4, ARID2, EIF1, PJA2, APPBP2, OTUD7B, ANKRD46,
SNAPC1, PMP22, USP6NL, GORASP2, MAP3K7, OTUD1, SNTB2, TNS3, ARID1A, TMED8, ELAVL2, SEC16A, CMPK1, PTBP1, VPS50, NMD3, ABCC5, SMARCC2, AZIN1, SLC30A7, EYA4, TMEM107, TENT5A, IPO11, BHLHE40,
ROCK2, CARNMT1, ST8SIA4, ZNF18, TRIM8, JUN, AUTS2, UBTF, NUDT21, FAM167A, NSRP1, GOT2, LAMP3, TRPC4AP, KPNA1, RAB3B, ZSWIM6, CAAP1, PTPRU, SF3B1, ITGA2, ACBD5, GLYR1, LASP1, CAP1,
TFPI, AC015813.2, TGIF1, EFCAB14, PCF11, SRP14, MXD4, ZNF714, PRMT5, AC022415.2, PPP1R8, CAND1, USP36, CDC40, KIF3A, PROX1, HNRNPF, DHFR, TK1, SLC2A1, BTG1, GNAO1, ELK4, RNF216, RBM8A,
TRIB2, MSANTD3-TMEFF1, PSAT1, PHF6, AQR, OGT, C1D, NSG1, CDV3, TENT2, CMTM8, MTCH2, ATF4, TMEM158, CCNG1, ATP6V1E1, SMAD3, YTHDF1, LGI1, KIF1A, CCN2, RBSN, SLC5A3, STAMBP, ZBTB5,
TP53INP2, SPRY4, NOC2L
